# Inh L5-6 Sst Isx (id:333)

Organism: Homo sapiens
Source: Enrichr library HuBMAP ASCT plus B augmented w RNAseq Coexpression
Set type: marker genes of a cell type
Resource: https://hubmapconsortium.github.io/ccf-asct-reporter/

Genes (96):
CYP46A1, CLASP2, POU5F2, KCNJ6, ADAM32, SHC4, RPAP2, ST8SIA1, FRRS1L, FAM135B, IGFL4, ZNF493, ASB3, ZSCAN30, CNTNAP5, PCDHA4, ZNF470, CCDC30, LRRTM2, IQCF3, PPP2R2B, CCDC122, SHPRH, FGF13, OPRM1,
ST8SIA5, SLC24A2, GALR1, CDKL5, CACNA1A, PCDH15, LSAMP, TMC2, SYN3, MBD5, XKR4, SCN3B, FBXO15, RYR3, UNC13C, SLITRK2, LIX1, ZNF519, CACNB4, ANKS1B, ERVW-1, CAPS2, NEGR1, ZNF471, KCNV1,
FAM228B, HNRNPA1P54, SSTR2, STK33, ASTN2, KCNB1, ZNF382, TRAPPC3L, ASPA, KPNA5, AMER2, MCF2L2, UNC80, KIAA1328, GRIA4, WDPCP, TNR, AP3B2, DLGAP1, ZDHHC15, TIGD1, SCN1A, OPRD1, COL19A1, NTRK3,
PCDH9, ADCY2, ZNF483, DCHS2, MAGI2, CCDC169, CSMD3, ANKRD36, TRPM3, PTCHD1, GPR137C, B3GAT1, HTN1, INTU, HCN1, RGR, CCDC144A, MGAT4C, SCRG1, SLC7A14, GADL1
